Organism: Homo sapiens
Source: DSigDB
Evidence: PubChem bioassay activity

Targets (16):
- ATAD5 (ATPase family AAA domain containing 5): Potency 2.9081 uM
- CYP1A2 (cytochrome P450 family 1 subfamily A member 2)
- CYP2C19 (cytochrome P450 family 2 subfamily C member 19): Potency 6.3096 uM
- CYP2C9 (cytochrome P450 family 2 subfamily C member 9): Potency 31.6228 uM
- CYP2D6 (cytochrome P450 family 2 subfamily D member 6 (gene/pseudogene)): Potency 7.9433 uM
- CYP3A4 (cytochrome P450 family 3 subfamily A member 4): Potency 7.9433 uM
- HPGD (15-hydroxyprostaglandin dehydrogenase): Potency 6.3096 uM; Potency 12.5893 uM
- MAPK1 (mitogen-activated protein kinase 1): Potency 3.1623 uM; Potency 3.9811 uM; Potency 5.0119 uM
- MAPT (microtubule associated protein tau): Potency 15.8489 uM
- NPC1 (NPC intracellular cholesterol transporter 1): Potency 2.3109 uM
- PKM (pyruvate kinase M1/2): Potency 15.8489 uM
- RAB9A (RAB9A, member RAS oncogene family): Potency 2.0596 uM
- SMN2 (survival of motor neuron 2, centromeric): Potency 7.9433 uM; Potency 8.9125 uM; Potency 11.2202 uM
- TDP1 (tyrosyl-DNA phosphodiesterase 1): Potency 29.8554 uM
- THPO (thrombopoietin): Potency 0.3981 uM
- TP53 (tumor protein p53): Potency 5.0119 uM; Potency 7.9433 uM

Compound: PD 98059
